Organism: Homo sapiens
Source: ChEA3 tissue library, endocrine glands
Content: genes co-expressed with the factor in samples of this tissue

Co-expressed genes (300):
GPRASP1, TTC3, SETD5, AMY2B, EPM2AIP1, ABAT, POGZ, OBSL1, ZNF663P, PAN2, RP11-775J23.2, ZNF84, ZFP62, ANKMY1, NKTR, RP5-981L23.2, TIA1, LRIG3, FNBP4, REV1, GOLGB1, ARID4A, TTC14, PHYKPL, ZNF10,
SH3YL1, SLC35E2B, DDX17, PNISR, NTRK2, DZIP3, ACP6, NHLRC3, ZMAT1, CLASP1, RBM39, IGF1R, ALG13, GPCPD1, CHN2, RP11-848G14.5, KLHL3, DNM1P47, IFT172, DMTF1, ZNF507, RUFY3, KSR1, CCDC191, CTD-2553L13.7,
APH1B, GOLGA8N, ENOSF1, WASH5P, AHSA2P, ZSCAN30, SECISBP2, RECQL5, FARP1, GLG1, ACCS, IMMP2L, DOCK3, MTR, RP11-317B17.4, ITGA9, ENPP7P8, ZNF248, ATP9B, POLR3E, CYP2E1, CYP2C8, SPTLC3, TARBP1, CHD6,
ZNF740, SLC25A27, RP11-255H23.2, N4BP2, BPTF, SUDS3P1, DCAF8, EFHC1, RGPD6, FAM181B, RNASEL, COL4A3, ZNF33A, DDX5, CCDC187, IL11RA, GOLGA8B, BOC, NT5C2, TSHR, ADGB, PBX1, PGAP2, TPCN1, AC005517.3,
N4BP2L2, MARF1, MTERF4, RIC3, RP11-73E6.2, RALGAPA2, ITSN2, FOCAD, TRIM2, POLI, VEZT, MYO15B, MESD, TSPYL4, DROSHA, STK36, UBA7, TSGA10, FAN1, ALPK1, ZNF767P, C2CD5, ZNF300P1, SNX5, PRMT1P1,
CFAP44, NMNAT1P1, RPL15, MAGED2, GTF2IRD2B, ZNF471, CEP290, ZNF354B, NSD1, OR10AD1, CTC-448F2.6, ST6GAL2, AFF1, SNX1, AC026348.1, CDK5RAP3, PJA2, SLC5A3, ZNF502, PLEKHH1, MYO5C, NAV2, TNRC6A, NPHP3, BAZ2B,
RBM6, PABPC1L, ERMARD, STK33, HYDIN2, ZNF518B, RP1-3E10.2, KAT6B, ZNF676, DICER1, CFAP91, CCDC90B, LUC7L3, THNSL2, MTHFR, ZNF827, DOP1A, RBP2, MAGI1, CDCA4P1, OR2A7, CTPS2, RAPGEF3, ABI2, STX16,
EP400, CBR4, RAPGEF2, ZNF521, OCLN, AKAP11, CPLANE1, RCOR3, RNF146, ZXDC, PRMT9, RPL6P7, USP17L2, RAB11FIP1P1, ERVW-1, GPX7, RP11-376N17.4, AC078899.3, COL4A5, RNPC3, CLK4, ZMYM3, PPP1R9A, UVSSA, TRMT9B,
PIP4K2B, LRP5L, UNC5C, EIF4G3, SRRM2, RP11-162G10.1, ZNF711, CEP57, CCDC14, ALDH7A1P1, COQ8B, ADGRL2, PGAM1P4, ACAD11, BNIP3P30, ALDH5A1, ST3GAL1, USP40, TG, CTNND1, CUBN, PCM1, RNF144B, ERCC5, MON2,
CFAP70, LUC7L, ZNF33B, GLCCI1, FBXO38, ZNF83, ZNF91, LRRC37A17P, DPY19L2, PILRB, ECHDC2, RAB20, ACSS1, PIBF1, RANBP2, ATL2, HERC2P2, SLC2A10, PHKB, PABPC5, KY, JMJD7-PLA2G4B, RCBTB2, RP11-1264N5.1, RYR2,
FHIP1B, MTMR9LP, LRRC37A2, ORMDL1, PLPP3, WDR72, SHPRH, MSTN, RHOU, SNED1, SGIP1, CMAHP, ODF2L, PCMTD2, MPPED2, ZNF727, TENT2, JADE1, SLC20A2, SUGP2, IKZF2, GOLGA8A, PRDM7, PLXNA2, CYP2D8P,
ZSCAN18, PIK3C2B, ARL4AP2, MATCAP1, RRBP1, HYDIN, OFD1, PRDM11, SORL1, RANBP17, DIS3L2, SLC2A3P2, GEMIN8, COL25A1, AC104058.1, COL14A1, SPG11, DNAAF9, ZNF736, AHCYL2, CACNA1I, MOV10, SEC63, ARGLU1, BLTP1

Transcription factor: ZNF334 (zinc finger protein 334)
